Gene set: Venous Malformation
Species: Homo sapiens
Database: Enrichr library GeDiPNet 2023
Set type: genes associated with a disease
Resource: http://gedipnet.bicnirrh.res.in/

Genes (9):
AKT1, CCM2, ELN, GLMN, GNAQ, KRIT1, PDCD10, PIK3CA, TEK
